Organism: Homo sapiens
Source: Enrichr library BioPlanet 2019
Set type: genes taking part in a curated pathway
Resource: https://tripod.nih.gov/bioplanet/

Genes (35):
AKT1, BAD, BCL2, BCL2L1, CCND1, CDKN1B, CREBBP, EP300, FYN, GSK3B, HGF, IL2RA, IL2RG, IL7, IL7R, ITGA2B, JAK1, JAK3, LCK, MAP2K1, MAP2K2, MAPK1, MAPK3, MYC, NMI,
PIK3CA, PIK3CG, PIK3R1, PIK3R2, PIK3R3, PTK2B, STAT1, STAT3, STAT5A, STAT5B

Gene set: Interleukin-7 signaling pathway
